# farmer's lung

Organism: Rattus norvegicus
Source: Rat Genome Database disease ontology annotations
Evidence codes: ISO sequence orthology

An extrinsic allergic alveolitis which is induced by the inhalation of spores (Aspergillus sp and thermophilic actinomycetes) in dust from moldy hay or straw. It is characterized by sudden onset, fever, cough, expectoration, and breathlessness.

Genes annotated directly (2):
- Tnf (tumor necrosis factor): ISO PMID:11179110; ISO PMID:8466130
- Il12b (interleukin 12B): ISO PMID:12084045

Identifier: DOID:14453
Synonyms: farmer's lungs; farmer lung; farmers lung
Parent terms: is a extrinsic allergic alveolitis; is a Agricultural Workers' Diseases
